MP:0010873 decreased trabecular bone mass
Mus musculus, Enrichr library MGI Mammalian Phenotype 2017

Set type: genes associated with a phenotype

Genes (15):
- Cd40 (CD40 antigen)
- Cd40lg (CD40 ligand)
- Cnot3 (CCR4-NOT transcription complex, subunit 3)
- Cthrc1 (collagen triple helix repeat containing 1)
- Itgb2 (integrin beta 2)
- Lrp5 (low density lipoprotein receptor-related protein 5)
- Mcph1 (microcephaly, primary autosomal recessive 1)
- Mgp (matrix Gla protein)
- Nfix (nuclear factor I/X)
- Nlrp3 (NLR family, pyrin domain containing 3)
- P3h1 (prolyl 3-hydroxylase 1)
- Pkd1 (polycystin 1, transient receptor potential channel interacting)
- Tle4 (transducin-like enhancer of split 4)
- Tmem178 (transmembrane protein 178)
- Tnfrsf11b (tumor necrosis factor receptor superfamily, member 11b (osteoprotegerin))
